# Alzheimer's disease 1

Organism: Homo sapiens
Source: Alliance of Genome Resources disease annotations
Evidence codes: IAGP association of genotype and phenotype; IEA electronic annotation

An Alzheimer's disease that has material basis in mutation heterozygous mutation in the APP gene, which encodes the amyloid precursor protein, on chromosome 21q21.

Associated genes (9):
- APLP1 (amyloid beta precursor like protein 1): implicated via orthology, IEA based on Appl (Dme)
- APLP2 (amyloid beta precursor like protein 2): implicated via orthology, IEA based on Appl (Dme)
- APP (amyloid beta precursor protein): implicated via orthology, IEA based on Appl (Dme) | implicated, IAGP
- KLC1 (kinesin light chain 1): implicated via orthology, IEA based on Klc (Dme)
- KLC2 (kinesin light chain 2): implicated via orthology, IEA based on Klc (Dme)
- KLC3 (kinesin light chain 3): implicated via orthology, IEA based on Klc (Dme)
- KLC4 (kinesin light chain 4): implicated via orthology, IEA based on Klc (Dme)
- MPO (myeloperoxidase): implicated, IAGP
- PLAU (plasminogen activator, urokinase): implicated, IAGP

Identifier: DOID:0080348
Synonyms: AD1; Alzheimer's disease 1, early onset; Alzheimer's Disease Type 1; Alzheimer disease 1; Alzheimer disease type 1; early-onset familial form of Alzheimer disease
Parent terms: is a autosomal dominant disease; is a Alzheimer's disease
